microRNA set: rough endoplasmic reticulum membrane
Species: Mus musculus
Database: miEAA, miRPathDB GO Cellular component mature

microRNAs (9):
mmu-miR-1191b-3p mmu-miR-1224-5p mmu-miR-130a-3p mmu-miR-130b-3p mmu-miR-301a-3p mmu-miR-3079-5p mmu-miR-34b-3p mmu-miR-466f-5p mmu-miR-7650-3p
